kinetochore organization
Sus scrofa, Gene Ontology annotations

A process that is carried out at the cellular level which results in the assembly, arrangement of constituent parts, or disassembly of the kinetochore, a multisubunit complex that is located at the centromeric region of DNA and provides an attachment point for the spindle microtubules.

Identifier: GO:0051383
Synonyms: kinetochore organisation
Parent terms: is a chromosome organization
Child terms with annotated genes: kinetochore assembly (26)
Aspect: biological process
Evidence codes: IBA biological aspect of ancestor

Genes annotated directly (1):
- NUF2 (NUF2 component of NDC80 kinetochore complex): involved in, IBA

Further genes annotated to more specific terms (26):
F2Z5K9 CENPT SUGT1 A0A8W4FM65 CENPH A0A8W4FKF4 CENPO A0A287B5T7 CENPE POGZ DLGAP5 MIS18A CENPK CENPN HJURP MIS12 CENPX H3-3A CENPA CENPI CENPP OIP5 CENPC A0A287BKF7 CENPW
A0A4X1U928
